Organism: Homo sapiens
Source: DISEASES (Jensen lab), knowledge channel; confidence from 1 to 5

Genes annotated directly (1):
- MYPN (myopalladin): confidence 4, UniProtKB-KW

Genes annotated directly: confidence 5, MedlinePlus | confidence 4, UniProtKB-KW (10):
ACTA1, CFL2, KBTBD13, KLHL40, KLHL41, LMOD3, NEB, TNNT1, TPM2, TPM3

Genes annotated directly: confidence 5, MedlinePlus (10):
DNM2, SPEG, TTN, RYR1, SELENON, BIN1, STAC3, MTM1, CCDC78, MYH7

Further genes annotated to more specific terms (8):
FLNC, HSPB8, BAG3, DES, MYOT, CLCN1, CRYAB, LDB3

Term: congenital myopathy
A myopathy that is characterized by hypotonia and weakness, usually present from birth.
Identifier: DOID:0081337
Synonyms: Batten Turner congenital myopathy
Parent terms: is a myopathy
Child terms with annotated genes: congenital myopathy 13 (1); congenital myopathy 4A (6); congenital myopathy 1B (2); congenital myopathy 5 (1); hyaline body myopathy (1); myotonia congenita (1); nemaline myopathy (11); congenital myopathy 1A (1); congenital structural myopathy (15)
